# iron-sulfur cluster binding

Organism: Homo sapiens
Source: miEAA, miRPathDB GO Molecular function mature

microRNAs (2):
hsa-miR-662, hsa-miR-182-5p
